GO0016705 oxidoreductase activity acting on paired donors with incorporation or reduction of molecular oxygen
Mus musculus, miEAA, miRWalk GO mature

microRNAs (14):
mmu-let-7b-5p mmu-miR-122-5p mmu-miR-124-3p mmu-miR-17-5p mmu-miR-181a-5p mmu-miR-223-3p mmu-miR-24-3p mmu-miR-26a-5p mmu-miR-301b-3p mmu-miR-30e-5p mmu-miR-425-5p mmu-miR-503-5p mmu-miR-7b-5p mmu-miR-9-5p
